Antigens
Homo sapiens, Harmonizome dataset CTD Gene-Chemical Interactions

Any substance that stimulates an immune response in the body, such as through antibody production or by presentation to a T-cell receptor after binding to a major histocompability complex (MHC). (Chemical Entities of Biological Interest Ontology, CHEBI_59132)

Link: http://ctdbase.org/detail.go?type=chem&acc=D000941
Set type: chemical
Association: gene-chemical associations by manual literature curation
Measurement: association by literature curation

Genes (11):
- AKT1 (AKT serine/threonine kinase 1)
- FYN (FYN proto-oncogene, Src family tyrosine kinase)
- IFNG (interferon gamma)
- IL13 (interleukin 13)
- IL4 (interleukin 4)
- LAT (linker for activation of T cells)
- LYN (LYN proto-oncogene, Src family tyrosine kinase)
- MAPK1 (mitogen-activated protein kinase 1)
- MAPK3 (mitogen-activated protein kinase 3)
- SYK (spleen associated tyrosine kinase)
- TNF (tumor necrosis factor)
